MP_ABNORMAL_DIRECTION_OF_HEART_LOOPING
Mus musculus, MSigDB 2026.2.Mm, Mammalian Phenotype Ontology

deviation from the characteristic rightward direction of looping of the primitive heart tube; frequently seen in heterotaxy syndromes

Exact source: MP:0004252

Members (37):
- 2700049A03Rik (RIKEN cDNA 2700049A03 gene)
- Acvr2b (activin receptor IIB)
- C2cd3 (C2 calcium-dependent domain containing 3)
- Cep120 (centrosomal protein 120)
- Cep20 (centrosomal protein 20)
- Cfc1 (cryptic, EGF-CFC family member 1)
- Cited2 (Cbp/p300-interacting transactivator, with Glu/Asp-rich carboxy-terminal domain, 2)
- Cluap1
- Dand5 (DAN domain family member 5, BMP antagonist)
- Dll1 (delta like canonical Notch ligand 1)
- Dnaaf2 (dynein, axonemal assembly factor 2)
- Dync2h1 (dynein cytoplasmic 2 heavy chain 1)
- Dync2li1 (dynein cytoplasmic 2 light intermediate chain 1)
- Ift122 (intraflagellar transport 122)
- Ift172 (intraflagellar transport 172)
- Ift46 (intraflagellar transport 46)
- Ift57 (intraflagellar transport 57)
- Ift88 (intraflagellar transport 88)
- Invs (inversin)
- Kif3a (kinesin family member 3A)
- Kif3b (kinesin family member 3B)
- Mbd4 (methyl-CpG binding domain protein 4)
- Megf8 (multiple EGF-like-domains 8)
- Mgat1 (mannoside acetylglucosaminyltransferase 1)
- Mks1 (MKS transition zone complex subunit 1)
- Nodal (nodal growth differentiation factor)
- Pcsk6 (proprotein convertase subtilisin/kexin type 6)
- Polb (polymerase (DNA directed), beta)
- Rfx3 (regulatory factor X, 3 (influences HLA class II expression))
- Rttn (rotatin)
- Sufu (SUFU negative regulator of hedgehog signaling)
- Tbx6 (T-box 6)
- Tctn3 (tectonic family member 3)
- Tmed2 (transmembrane p24 trafficking protein 2)
- Ttbk2 (tau tubulin kinase 2)
- Wdr35 (WD repeat domain 35)
- Zic3 (zinc finger protein of the cerebellum 3)
